microRNA set: NONHSAG013627
Species: Homo sapiens
Database: miEAA, NPInter mature

microRNAs (4):
- hsa-miR-326
- hsa-miR-668-3p
- hsa-miR-31-5p
- hsa-miR-330-3p
